GO term: hexosyltransferase activity
Species: Candida tropicalis MYA-3404
Database: Gene Ontology annotations
Description: Catalysis of the transfer of a hexosyl group from one compound (donor) to another (acceptor).
Identifier: GO:0016758
Synonyms: transferase activity, transferring hexosyl groups
Parent terms: is a glycosyltransferase activity
Child terms with annotated genes: mannosyltransferase activity (21); mannosylphosphate transferase activity (3); 1,4-alpha-glucan branching enzyme activity (1); 4-alpha-glucanotransferase activity (1); oligosaccharyl transferase activity (4); 1,4-alpha-oligoglucan phosphorylase activity (2); acetylglucosaminyltransferase activity (7); glucosyltransferase activity (9)
Aspect: molecular function
Evidence codes: IEA electronic annotation

Genes annotated directly: enables, IEA (13):
ALG6, ALG8, CHS1, CHS2, CHS3, CTRG_00131, CTRG_02752, CTRG_04377, CTRG_04730, DIE2, MNN10, MNN11, UGT51C1

Further genes annotated to more specific terms (40):
- CTRG_04661 (1,3-beta-glucan synthase component GLS1)
- MNT3 (Mnt3p)
- WBP1 (dolichyl-diphosphooligosaccharide-protein glycotransferase)
- CTRG_00942 (phosphatidylinositol N-acetylglucosaminyltransferase)
- GSL2 (Gsl2p)
- PMT5 (putative dolichyl-phosphate-mannose--protein mannosyltransferase)
- GPH1 (glycogen phosphorylase)
- OST1 (dolichyl-diphosphooligosaccharide--protein glycotransferase subunit)
- GDB1 (bifunctional 4-alpha-glucanotransferase/amylo-alpha-1,6-glucosidase)
- TPS1 (alpha,alpha-trehalose-phosphate synthase (UDP-forming) TPS1)
- MNN2 (Mnn2p)
- DPM2 (Dpm2p)
- DPM1 (dolichyl-phosphate beta-D-mannosyltransferase)
- CHS8 (Chs8p)
- PMT1 (dolichyl-phosphate-mannose-protein mannosyltransferase)
- GSY1 (glycogen (starch) synthase)
- GPI2 (phosphatidylinositol N-acetylglucosaminyltransferase)
- CTRG_05630 (beta-mannosyltransferase)
- MIT1 (mannosylinositol phosphorylceramide synthase catalytic subunit)
- KTR4 (putative mannosyltransferase)
- SMP3 (glycosylphosphatidylinositol-alpha 1,2 mannosyltransferase)
- GLC3 (1,4-alpha-glucan branching enzyme)
- GSL1 (Gsl1p)
- CTRG_00674 (glycosyltransferase family 15 protein)
- DPM3 (Dpm3p)
- MNN9 (mannosyltransferase complex subunit)
- PMT6 (dolichyl-phosphate-mannose-protein mannosyltransferase)
- HSX11 (Hsx11p)
- MNT1 (alpha-1,2-mannosyltransferase KTR1)
- CTRG_04414 (uncharacterized protein)
- PMT4 (dolichyl-phosphate-mannose-protein mannosyltransferase)
- KRE5 (Kre5p)
- BMT3 (Bmt3p)
- PMT2 (dolichyl-phosphate-mannose-protein mannosyltransferase)
- STT3 (dolichyl-diphosphooligosaccharide--protein glycosyltransferase subunit)
- KTR2 (mannosyltransferase)
- MNT2 (alpha-1,2-mannosyltransferase KRE2)
- CTRG_04572 (dolichyl-diphosphooligosaccharide-protein glycotransferase)
- MEU1 (S-methyl-5-thioadenosine phosphorylase)
- GPI1 (phosphatidylinositol N-acetylglucosaminyltransferase)
